# Bbsome (BBS)

Organism: Drosophila melanogaster
Source: FlyBase gene groups

Members (7):
Arl6, BBIP1, BBS1, BBS4, BBS5, BBS8, BBS9

Identifier: FBgg0000094
Parent terms: subgroup of Intraflagellar transport complexes (IFT)
